Gene set: HEK-293 cell
Species: Homo sapiens
Database: Enrichr library Tissue Protein Expression from ProteomicsDB
Set type: proteins with high abundance in a cell line or tissue by mass spectrometry
Resource: https://www.proteomicsdb.org/

Genes (301):
FAM221A, MMP24, SLC44A5, ONECUT3, TTC41P, DOC2B, CYP2R1, DNAJC14, KRTAP24-1, PAX6, PAK3, NSG1, IRS4, P2RX3, ZNF223, ZNF875, PITX2, RCAN1, PCDHA5, MID2, USHBP1, ID4, PPP1R17, ZFP37, TBX1,
BTG2, DUSP18, FAM194C, BATF3, LIPT1, OTOGL, VSIG8, DLG4, SLC30A10, HOXD13, LRRN3, DPRX, SLC6A4, MAGEB3, SYT5, COL5A1-AS1, ADAMTS9, DLX6, ZMAT3, GOLGA6L6, SLC35B4, TAMALIN, TM4SF4, CAPN3, FOXG1,
TNIP3, CEACAM18, COL20A1, DNAJC4, DLX1, HERC2P3, TOP6BL, ZSWIM7, BTG4, GNAL, TEX29, C5orf52, GPR4, GRIA1, GRID1, DNAI2, ANKRD20A4P, TTC29, ZNF891, NTN1, LMO2, SP8, ALX4, EDARADD, HMSD,
KCNA1, ERFE, SEMA3E, ACOD1, MKS1, ZFP1, PAOX, KRT32, CHST6, TBR1, ATG101, KCNH3, NIPAL3, DNAJB3P, EN2, ZNF865, HEY1, FNDC5, ARHGAP8, ZNF391, ARMH1, PDE1A, SHANK1, TTC21A, NANOGNB,
NRIP3, HOXC13, CRYGD, OTOP3, ELOVL4, CLEC2L, C3orf70, PRLR, ZNF688, OR1L6, PRDM12, SLC67A2, CCDC122, TRIB2, ZNF14, CHST15, PPP1R26, SEPTIN12, S100A7P3, ZDHHC16, SAMD11, ZNF717, RAG2, NEK11, BANF2,
C10orf53, ERCC8, USP27X, HOXA13, ZNF331, TP73, GDF5-AS1, HOXC9, FRAT2, ZNF711, EBF3, METTL2A, CPO, CHAT, GPR20, ARHGAP20, ZFTA, LINC00336, SLC6A11, PNCK, PPM1M, MAFB, KCTD13, ZNF835, MKRN1,
ADAMTS15, KRT74, CCR6, MMEL1, ARHGDIG, C3P1, SLC17A8, MAGEE2, CFLAR, EPAS1, POU3F1, SPATA18, HOXD11, PRR23E, PMS2P1, DMRTC2, HOXB9, VASH1, XRRA1, RBMXL3, SLC39A13, TBX18, SLCO5A1, SOX18, CHST13,
SRSF12, TIRAP, CIBAR1, CSMD3, SCGB1C1, OTX1, RGS7, LRIG3, DUSP7, RLIM, KBTBD12, PLA2G4E, SNAI3, KREMEN2, CXCL11, FZD3, LHFPL3, CNKSR3, TRPM6, GJA3, SPINK8, GABRE, HDX, CIDEA, EFHC2,
SOX11, BFSP1, KIR2DL4, GLB1L3, SALL1, TMEM132E, RNF103, ZNF570, PGAP3, TMC1, ABCG5, SIX1, RNF111, C5orf34, SANBR, ADGRF1, METTL27, ZIC5, CCDC159, STOML1, SKOR1, NEURL3, ITPRIPL1, OR2I1, SOX17,
CTAGE1, ZNF432, CCR2, ANKRD19P, ESRRB, ZNF726P1, ZNF710, TEX9, ZNF675, SNAP91, INKA2, PRR25, MAGEB1, ZNF181, E2F1, FOXP2, GZMM, ACTL10, SLC14A2, CACNA1G, SCT, PIWIL2, MDM2, KLHL5, ACP7,
ZNF37A, ZNF317, PDE8B, HOXB8, ST7L, ATP13A5, GRIN3A, FOXC1, SNAPC2, MCMDC2, DCAF4L1, KRT26, NKX6-1, HOXA5, ADCY8, ZNF239, PPP1R3F, ZNF585A, POU3F2, HSF2, CARD6, SPIN3, TMEM179, ZNF568, POU3F3,
ARMCX5, DDX11, ZNF689, WASHC2A, ZNF665, KLHL13, ZSCAN20, B4GALNT3, MFSD8, BATF, ZC3H11D, C4orf50, KLB, THAP1, LRRC34, ANKRD36B, FOXF2, ZSCAN30, NHERF4, PCDHGA9, HOXC11, DNASE1, HOXA10, ZNF649, GALNTL6,
ZAN
